Gene set: Borjeson-Forssman-Lehmann syndrome
Species: Homo sapiens
Database: Enrichr library Rare Diseases AutoRIF ARCHS4 Predictions
Set type: genes associated with a disease
Resource: https://amp.pharm.mssm.edu/geneshot/

Genes (200):
ABCA7, ABHD17A, ACIN1, AKAP8L, AKNA, ANAPC2, APBA2, ARHGAP33, ARHGAP4, ARHGAP45, ARHGEF2, ARID1A, ATP2A3, ATXN2L, B4GALNT4, BAHCC1, BAZ2A, BCL7A, BCR, BTBD2, CABIN1, CARMIL2, CCAR2, CCDC88C, CELF2,
CHD3, CHD4, CHERP, CIC, CIRBP, CIZ1, CLASRP, CNOT3, CNTFR, CORO7, CPSF1, CPSF7, CREBBP, CSK, CSNK1G2, CYFIP2, CYTH1, DCAF15, DDX17, DENND4B, DNM2, DOCK2, DOT1L, DPYSL5, EEF2,
EHMT1, EHMT2, EML3, EP300, EP400, EVL, FAM193B, FAM53B, FBRS, FBRSL1, FBXL19, FMNL1, FUS, GAK, GATAD2A, GATAD2B, GRK2, GRK6, H1-10, HCFC1, HDAC7, HECTD4, HIRA, HNRNPA0, HNRNPA1,
HNRNPL, HNRNPUL1, HNRNPUL2, IKZF1, ILF3, INTS1, KCNAB2, KDM4B, KDM5C, KHSRP, KIF21B, KLF13, KMT2A, KMT2B, LDB1, LEF1, LENG8, LMNB1, LRCH4, MAN2C1, MAP2, MAPK8IP3, MARCKSL1, MAU2, MAZ,
MCM3AP, MED12, MGRN1, MLLT1, MLLT6, MSI2, MYO1G, MYO9B, NBEAL2, NCOR2, NISCH, NLRP1, NOP53, NUMA1, NUP210, PACS1, PBX2, PHRF1, PKD1P1, PKN1, PLCG1, PODXL2, POLE, POLR2A, POM121,
POM121C, POU3F3, PPP6R1, PRPF8, PRR12, PRRC2A, PRRC2B, PTBP1, PTPRS, RAB11B, RALGDS, RASAL3, RASGRP2, RAVER1, RBM10, RBM33, RERE, REXO1, RNF44, SAFB, SART1, SBF1, SCAF4, SEPTIN6, SEPTIN9,
SETD1A, SETD1B, SF1, SF3A1, SF3A2, SFPQ, SGSM2, SLC35E2B, SMARCA4, SMARCC2, SMARCD1, SNRNP200, SNRNP70, SPN, SRCAP, SREBF2, SRRM2, STAT5B, STRN4, SUGP2, SUN2, SUPT5H, SYMPK, SYNGAP1, TAF15,
TBCD, TCF3, TCF7, TET3, TMC6, TMC8, TMEM259, TNK2, TRABD, TRRAP, TUBGCP6, TYK2, U2AF2, UBTF, USF2, XAB2, YLPM1, ZAP70, ZMIZ1, ZMIZ2, ZNF316, ZNF592, ZNF609, ZNF777, ZNF865
